Organism: Rattus norvegicus
Source: Rat Genome Database disease ontology annotations
Evidence codes: EXP inferred from experiment; IDA direct assay; IEP expression pattern; IMP mutant phenotype; ISO sequence orthology

Genes annotated directly (116):
- Acaa2 (acetyl-CoA acyltransferase 2): ISO from CTD PMID:25070658
- Ace (angiotensin I converting enzyme): ISO from CTD PMID:12204859; ISO from GAD PMID:15118671
- Ace2 (angiotensin converting enzyme 2): ISO from CTD PMID:22009550
- Aco2 (aconitase 2): ISO from CTD PMID:25070658
- Ager (advanced glycosylation end product-specific receptor): IEP PMID:16456142
- Akr1b1 (aldo-keto reductase family 1 member B1): ISO from CTD PMID:25070658
- Alad (aminolevulinate dehydratase): ISO from CTD PMID:25070658
- Alb (albumin): ISO from CTD PMID:12394941
- Ambp (alpha-1-microglobulin/bikunin precursor): ISO PMID:15710155
- Apc (APC regulator of WNT signaling pathway): ISO from CTD PMID:25070658
- C3 (complement C3): ISO PMID:2784515; ISO PMID:3826891
- C3ar1 (complement C3a receptor 1): treatment, IMP PMID:16782534
- C5 (complement C5): IDA PMID:10486240; ISO PMID:3264125; ISO PMID:3826891
- C5ar1 (complement C5a receptor 1): treatment, IMP PMID:16782534
- Ca1 (carbonic anhydrase 1): disease progression, ISO PMID:39161760
- Ccl2 (C-C motif chemokine ligand 2): ISO from CTD PMID:25070658
- Ces3a (carboxylesterase 3a): ISO from CTD PMID:25070658
- Chpt1 (choline phosphotransferase 1): ISO from CTD PMID:16292752
- Cxcl10 (C-X-C motif chemokine ligand 10): IMP PMID:9288136
- Cxcl6 (C-X-C motif chemokine ligand 6): ISO PMID:8810593
- Cyb5a (cytochrome b5 type A): ISO from CTD PMID:25070658
- Ebf1 (EBF transcription factor 1): ISO from CTD PMID:25070658
- Edn1 (endothelin 1): IEP PMID:1618274; ISO from CTD PMID:16625121; ISO PMID:8256914 | treatment, IDA PMID:16741035
- Egr1 (early growth response 1): ISO PMID:16713977
- Eif2ak1 (eukaryotic translation initiation factor 2 alpha kinase 1): ISO from CTD PMID:25070658
- F3 (coagulation factor III, tissue factor): ISO PMID:10528607
- Fbln5 (fibulin 5): ISO from CTD PMID:25070658
- Fgfr4 (fibroblast growth factor receptor 4): ISO from CTD PMID:25070658
- G8 (G8 gene): EXP from CTD PMID:25070658
- Gabrb1 (gamma-aminobutyric acid type A receptor subunit beta1): ISO from CTD PMID:25070658
- Gc (vitamin D binding protein): ISO PMID:2432615
- Gnas (GNAS complex locus): ISO from ClinVar PMID:25741868
- Gnrh1 (gonadotropin releasing hormone 1): ISO from CTD PMID:25070658
- Hba-a1 (hemoglobin alpha, adult chain 1): disease progression, ISO PMID:39161760
- Hba-a2 (hemoglobin alpha, adult chain 2): disease progression, ISO PMID:39161760
- Hbb-b1 (hemoglobin, beta adult major chain): disease progression, ISO PMID:39161760 | susceptibility, ISO PMID:39421542
- Hmox1 (heme oxygenase 1): susceptibility, ISO PMID:19526221
- Hspa4 (heat shock protein family A (Hsp70) member 4): IDA PMID:12235111
- Icam1 (intercellular adhesion molecule 1): severity, ISO PMID:19858233
- Ifrd1 (interferon-related developmental regulator 1): ISO from CTD PMID:25070658
- Igfbp6 (insulin-like growth factor binding protein 6): ISO from CTD PMID:25070658
- Il10 (interleukin 10): treatment, IEP PMID:22037734
- Il15 (interleukin 15): ISO PMID:21062445
- Il1b (interleukin 1 beta): ISO PMID:18065658 | disease progression, ISO PMID:8810593
- Il1rn (interleukin 1 receptor antagonist): IDA PMID:22810359; ISO PMID:8810593 | disease progression, ISO PMID:8686976
- Il9 (interleukin 9): ISO PMID:21062445
- Lcn2 (lipocalin 2): ISO from CTD PMID:25070658
- Lct (lactase): ISO from CTD PMID:25070658
- Lep (leptin): disease progression, ISO PMID:21317313
- Lim2 (lens intrinsic membrane protein 2): ISO from CTD PMID:25070658
- Lta (lymphotoxin alpha): ISO PMID:16135717
- Mbl2 (mannose binding lectin 2): susceptibility, ISO PMID:17133182
- Mdh1 (malate dehydrogenase 1): ISO from CTD PMID:25070658
- Mfn1 (mitofusin 1): treatment, IEP PMID:27830717
- Mir126a (microRNA 126a): ISO from CTD PMID:25070658
- Mir127 (microRNA 127): ISO from CTD PMID:25070658
- Mir128-2 (microRNA 128-2): ISO from CTD PMID:25070658
- Mir135b (microRNA 135b): ISO from CTD PMID:25070658
- Mir155 (microRNA 155): ISO PMID:28125526
- Mir18a (microRNA 18a): ISO from CTD PMID:25070658
- Mir19a (microRNA 19a): ISO from CTD PMID:25070658
- Mir210 (microRNA 210): ISO from CTD PMID:25070658
- Mir223 (microRNA 223): ISO PMID:28931657
- Mir26a1 (microRNA 26a-1): ISO from CTD PMID:25070658
- Mir30a (microRNA 30a): ISO from CTD PMID:25070658
- Mir30b (microRNA 30b): ISO from CTD PMID:25070658
- Mir337 (microRNA 337): ISO from CTD PMID:25070658
- Mir344-1 (microRNA 344-1): EXP from CTD PMID:25070658
- Mir346 (microRNA 346): ISO from CTD PMID:25070658
- Mir349 (microRNA 349): EXP from CTD PMID:25070658
- Mir99a (microRNA 99a): ISO from CTD PMID:25070658
- Mirlet7b (microRNA let-7b): ISO from CTD PMID:25070658
- Mirlet7d (microRNA let-7d): ISO from CTD PMID:25070658
- Mmp9 (matrix metallopeptidase 9): ISO PMID:21211006
- Mt2 (metallothionein 2): ISO from CTD PMID:25070658
- Mt3 (metallothionein 3): ISO from CTD PMID:25070658
- Muc1 (mucin 1, cell surface associated): ISO PMID:16779848
- Mylk (myosin light chain kinase): ISO PMID:18828194
- Nppb (natriuretic peptide B): ISO PMID:23837838
- Parp1 (poly (ADP-ribose) polymerase 1): ISO PMID:19741160
- Pdpn (podoplanin): IEP PMID:11790662
- Pik3cd (phosphatidylinositol-4,5-bisphosphate 3-kinase, catalytic subunit delta): ISO from ClinVar PMID:31031754
- Pla2g2a (phospholipase A2 group IIA): ISO PMID:22173044
- Pla2g4a (phospholipase A2 group 4A): ISO from CTD PMID:10881173
- Plau (plasminogen activator, urokinase): ISO PMID:17994220
- Ppbp (pro-platelet basic protein): ISO PMID:8498526
- Prdx6 (peroxiredoxin 6): ISO from CTD PMID:25070658
- Pros1 (protein S): ISO from CTD PMID:25070658
- Psma4 (proteasome 20S subunit alpha 4): ISO from CTD PMID:25070658
- Psmb9 (proteasome 20S subunit beta 9): ISO PMID:22363101
- Ramp2 (receptor activity modifying protein 2): IEP PMID:17068622; ISO from CTD PMID:25070658
- Ripk3 (receptor-interacting serine-threonine kinase 3): ISO PMID:31080811
- S100a4 (S100 calcium-binding protein A4): ISO from CTD PMID:25070658
- S100a9 (S100 calcium binding protein A9): ISO from CTD PMID:25070658
- Septin5 (septin 5): ISO from CTD PMID:25070658
- Serpina3n (serpin family A member 3N): IMP PMID:8574716; ISO PMID:2432615
- Serpinc1 (serpin family C member 1): ISO from CTD PMID:8810955
- Serpine1 (serpin family E member 1): ISO PMID:16284739; ISO PMID:17667242
- Serpinh1 (serpin family H member 1): ISO from CTD PMID:25070658
- Sftpa1 (surfactant protein A1): ISO PMID:10588595; ISO PMID:17662121
- Sftpb (surfactant protein B): ISO PMID:15190959; ISO PMID:17662121; ISO PMID:9351625 | susceptibility, ISO PMID:14718442
- Sftpc (surfactant protein C): ISO PMID:17662121; ISO PMID:9720777
- Sftpd (surfactant protein D): ISO PMID:10588595
- Slc25a11 (solute carrier family 25 member 11): ISO from CTD PMID:25070658
- Sod2 (superoxide dismutase 2): IEP PMID:25070658; ISO from CTD PMID:25070658
- Tbxa2r (thromboxane A2 receptor): treatment, IMP PMID:1934328
- Thbd (thrombomodulin): IEP PMID:12707536; ISO from CTD PMID:12707536
- Timp1 (TIMP metallopeptidase inhibitor 1): ISO from CTD PMID:25070658
- Tlr3 (toll-like receptor 3): ISO PMID:18849495
- Tlr5 (toll-like receptor 5): ISO PMID:12763043
- Tlr9 (toll-like receptor 9): ISO PMID:17925007
- Tnf (tumor necrosis factor): ISO PMID:16135717; ISO PMID:21062445
- Tnfrsf1a (TNF receptor superfamily member 1A): ISO PMID:21512145 | severity, ISO PMID:21070800; ISO PMID:21283009
- Tnfrsf1b (TNF receptor superfamily member 1B): ISO PMID:19916860; ISO PMID:21512145 | severity, ISO PMID:11159038
- Tspan8 (tetraspanin 8): ISO from CTD PMID:25070658
- Vwce (von Willebrand factor C and EGF domains): disease progression, ISO PMID:39161760

Disease: adult respiratory distress syndrome
A respiratory failure that results from diffuse injury to the endothelium of the lung (as in sepsis, chest trauma, massive blood transfusion, aspiration of the gastric contents, or pneumonia) and is characterized by pulmonary edema with an abnormally high amount of protein in the edematous fluid and by difficult rapid breathing and hypoxemia.
Identifier: DOID:11394
Synonyms: Acute Respiratory Distress Syndrome; adult RDS; ARDS; ARDSs, Human; Human ARDS; non-cardiogenic pulmonary edema
Parent terms: is a respiratory failure; is a syndrome
